Transcription factor: CARF (calcium responsive transcription factor)
Species: Homo sapiens
Database: ChEA3 tissue library, colon
Content: genes co-expressed with the factor in samples of this tissue

Co-expressed genes (300):
ZNF280D, ZNF546, CEP43, ZNF708, ZNF429, GDAP2, C9orf85, ZNF100, SCYL3, RSPH3, MSS51, MRPL42, ZNF268, NUBPL, PRDM5, DPH6, ZNF43, CA5B, ABHD18, LRRC74B, ATP1A4, ZNF333, RP11-24B13.2, TCTN1, CFAP68,
ZNF329, NPAT, GOSR1, RIC3, SYT14, DZANK1, ZNF611, POU5F2, ZNF273, SPATA17, PPM1K, TSLIG3C, RP3-499B10.3, HLA-L, CNNM2, WTIP, PHACTR3, PLEKHA5, ZNF675, HERC4, SUMF1, CFAP206, TCF23, RP11-226E21.4, CCDC144BP,
RP11-2I17.1, PLD5, POC1B, SHOX, FBXL20, L3MBTL1, SMAD2, THAP6, ZNF678, DMAC2L, CACNA1A, ICA1L, RP11-124L9.1, SENP5, ZNF419, NMNAT1, PXMP4, TOGARAM2, ZDHHC15, ZNF85, PCDHB1, CFAP107, ZNF397, ZNF37BP, ABCA9,
HTR3B, TMEM105, GLB1L3, NEGR1, TEX9, ASB3, PIK3C3, SHPRH, ENPP6, ZNF527, ZNF562, ZNF780A, SLFN12L, PKD1L2, RP11-386I23.1, ZNF493, TIGD1, EFCAB6, ZNF891, LINC02210, LPIN1, METTL8, AC024560.3, AICDA, CLN5,
CIBAR1P2, NANOG, KCNB1, CXorf38, ZFP14, SCRG1, CCDC144A, TMEM266, INTU, PIAS2, SENP7, ZC3H8, RP5-994D16.11, CFLAR, KLHL7, ZNF26, FAM228B, KLHL33, WDR93, CRPPA, ZSCAN30, KLRD1, SSTR2, NFX1, SRD5A1,
FGF12, OLA1P3, MDM4, ZNF670-ZNF695, KAT7, DOCK7, YAF2, ZNF774, SFXN2, RP11-93O17.2, WDR17, NKAP, MIXL1, PGBD4, TRMT9B, CFAP221, TRPM7, ADAM32, ZNF8, SRGAP1, RNF168, PPP5D1P, PXYLP1, GRIK2, FOXP1,
PDE11A, SLC24A2, AC000367.1, SPATA6L, ZNF480, ZNF37A, RP11-453N18.1, SZT2, RP5-1000K24.2, MCF2L2, TMEM106B, ABC7-42404400C24.1, RFTN1P1, ATAD3C, MBD5, CCDC122, ZNF814, BCDIN3D, ORC4, LRIG2, MORN3, RP11-266I3.1, FAM124A, HTN1, TADA2A,
HNRNPA1P54, PCDHGA10, APOL4, STK33, C2orf68, CCDC30, ZNF835, UNC80, SLC1A6, CCDC170, USP8, FAM241A, LCLAT1, NTNG1, EYS, DRC8, SLC7A14, FRK, ZNF431, PLEKHA1, AL023806.1, CYB5R5, REV3L, FGF13, ZNF426,
GLIPR1L2, OPRM1, ZNF470, KCNV1, MYO15A, CFAP251, CHST12, KLF8, SLC13A4, ERVW-1, AP002962.1, CYP1A2, PCDHA4, PLA2G12A, TMC2, RPAP2, XKR5, MRI1, ASPA, ZNF225, TTC34, ZNF445, PARP15, MTRFR, AC008072.1,
RP11-38O23.4, RILPL1, FBXO15, ZNF224, LDHAL6CP, ZNF284, PUS7L, RP11-124L9.2, PPP2R2B, KIR3DX1, CFAP69, CHRM5, AGO3, DNAH7, RP11-484L7.1, MYCBPAP, CCDC169, ANKRD30B, ZNF233, SPTLC3, ZNF519, LRCH3, SLC16A7, LRP1B, RP5-1198O20.5,
REDIC1, RP11-58E21.1, RPSAP48, ZNF667, SCAND2P, LDLRAD1, HOOK3, XRCC2, YWHAQP5, AARD, FAM47E, FBXL17, CTCFL, PINLYP, AKR1B15, HTN3, TRAPPC3L, KYNU, TRAPPC5, EPPIN, ACBD7, NME7, RPS6KA5, GALR1, ZNF677,
RP11-44F14.1, FPGT-TNNI3K, ZNF439, CLEC16A, ZNF471, MIPOL1, SLC30A4, HPS4, TEX35, FAM221A, GPR137C, POTEC, RP11-169L17.3, LINC02898, NXNL2, GVQW1, CSPG4P12, CCDC125, CYP4F8, DCLRE1C, SEC14L6, KIF6, THADA, NSUN4, ZNF382
